Organism: Homo sapiens
Source: GeneSigDB
Tissue: Immune
Study organism: Human
Platform: N/A
Source paper: PMID 20460173, ImmPortMemoryvsNaive1

Genes (29):
IL4R, MTIF2, IL6, DPYD, ITGB7, ATXN1, ATP1A1, GSN, COL4A4, IDS, PAX3, NCF4, ABCB4, ITGAX, NCK2, CD200, DNASE1L1, CTSA, ICAM2, CD79B, FAS, ACVRL1, ATP2B4, IMPDH1, CHD3,
PCCA, IL2RB, ALAS1, ADORA2A

Signature: Immune_Kong10_36genes_ImmPort_MemoryvsNaive
ImmPort genelist of B Cell Development: Memory vs. Naive 11/29/2010  Clustering: The absolute expression value of significant genes was evenly divided into three sections  then genes in each section were further categorized into up and down regulated clusters. This resulted in total of 6 clusters. Cluster 1 = high expression  up-regulated Cluster 2 = high expression  down-regulated
Cluster 3 = medium expression  up-regulated Cluster 4 = medium expression  down-regulated Cluster 5 = low expression  up-regulated Cluster 6 = low expression  down-regulated
